Organism: Drosophila melanogaster
Source: Alliance of Genome Resources curated wild-type expression

Genes expressed here (1):
- fru (fruitless): (adult stage, in situ reporter) PMID:18786359; (adult stage, in situ reporter) PMID:27618265

Structure: adult fruitless pMP-f (male) neuron
Adult male fruitless neuron that develops from neuroblast DM6 (Ren et al., 2016) and has its cell body in the posterior medial protocerebrum (Cachero et al., 2010). There are approximately 30 of these cells per hemisphere (Ren et al., 2016).
Identifier: FBbt:00110623
Synonyms: male P2e neuron; male pMP-f neuron
Parent terms: is a adult fruitless pMP-f neuron; part of male organism
Child terms with annotated genes: descending neuron of the posterior brain DNp36 (male) (1)
